Gene list: recycling endosome membrane (GO:0055038)
Species: Caenorhabditis elegans
Database: WormEnrichr library GO Cellular Component AutoRIF Predicted zscore
Set type: genes predicted for the term from their co-expression with genes already linked to it

Genes (200):
tbc-14, frm-3, rgl-1, daf-8, cst-2, F13D2.1, snf-1, unc-53, syx-2, F25F8.1, lgc-39, mca-3, bug-1, B0353.1, Y43F8C.3, magi-1, let-526, ZK287.1, cdh-1, F14B8.5, mig-38, gogo-1, spc-1, ldb-1, hif-1,
H11E01.3, Y54G2A.26, K10C3.4, zfp-1, miz-1, plx-2, dgk-1, madd-2, egl-30, mrp-1, jph-1, apa-2, unc-34, R04E5.8, egl-10, clc-8, unc-116, slo-1, ddr-2, lst-6, dyn-1, W03G11.4, mig-39, unc-11, che-3,
ttyh-1, acy-3, unc-70, grk-1, unc-9, unc-44, exc-5, rab-11.1, vps-50, lin-14, ephx-1, rig-1, C34F6.10, zoo-1, bar-1, dep-1, cpna-5, bris-1, lev-10, adm-2, ddr-1, rhgf-1, inx-10, atgp-1, dnbp-1,
etr-1, bam-2, unc-16, soc-2, exc-7, gfrl-1, F32B5.7, pry-1, jnk-1, Y64G10A.7, myrf-2, daf-5, T28D6.4, F07C6.4, grk-2, mapk-15, rig-3, cdh-9, alg-1, kcc-2, nep-2, nhr-3, gly-6, blmp-1, hda-4,
gpb-1, tsg-101, syg-1, jip-1, plx-1, lin-17, fln-2, fdgt-1, K09F5.6, hlb-1, max-1, gid-2, unc-33, frm-7, eps-8, cfi-1, unc-14, daf-19, dlg-1, unc-73, gpa-7, syd-1, B0198.3, C11E4.6, plc-1,
F28E10.1, unc-79, unc-36, fmil-1, ptp-3, zag-1, unc-51, sma-9, par-1, lin-59, eat-6, F43B10.1, egl-44, unc-13, rpm-1, rbc-1, akap-1, K05F1.6, F10G8.8, F54D1.6, klc-2, vab-1, F28C1.3, lrch-1, dip-2,
kin-2, nhx-4, mlk-1, sup-37, mpz-1, pkc-1, unc-83, egl-8, tax-6, ttx-1, F54C8.6, zfh-2, gbb-1, R07E4.1, jac-1, unc-18, ptp-1, skn-1, wdr-62, nlr-1, shn-1, wdfy-3, egl-19, camt-1, aex-3,
rrc-1, R03H10.2, twk-2, rga-9, nrx-1, klp-4, gck-4, vhp-1, inx-1, eef-1A.2, tpa-1, unc-64, toe-4, egl-4, T23F2.2, olrn-1, pitp-1, C24A8.6, ncs-2, H10E21.5, tol-1, deb-1, nkb-1, tub-2, unc-2
